# AP2M1

Organism: Homo sapiens
Source: Harmonizome dataset MSigDB Cancer Gene Co-expression Modules
Set type: co-expressed gene
Association: gene-gene associations by co-expression of genes across collections of microarray samples
Measurement: gene expression by microarray or RNA-seq

adaptor-related protein complex 2, mu 1 subunit. This gene encodes a subunit of the heterotetrameric coat assembly protein complex 2 (AP2), which belongs to the adaptor complexes medium subunits family. The encoded protein is required for the activity of a vacuolar ATPase, which is responsible for proton pumping occurring in the acidification of endosomes and lysosomes. The encoded protein may also play an important role in regulating the intracellular trafficking and function of CTLA-4 protein. Two transcript variants encoding different isoforms have been found for this gene. [provided by RefSeq, Jul 2008] (NCBI Entrez Gene Database, 1173)

Genes (217):
RALY, PIGC, HNRNPC, ARFGAP2, SNRPB, RPN2, BBLN, EIF3C, ELOB, CNIH1, DRG1, PKM, CAPN1, COPS5, UQCRB, TMEM147, GNAS, HMGN1, NDUFA2, ACTN4, VAMP3, EIF4A1, GATD3, CTBP1, ARPC2,
KARS1, TADA3, CYC1, HNRNPAB, UBA1, DAZAP2, TMEM59, COX6A1, RAN, WBP2, RXRA, GANAB, JTB, PRMT1, GDI2, GNB2, LDHA, P4HB, SSNA1, SUMO3, GPAA1, GABARAP, BUD31, EEF1D, COX8A,
ANP32B, MYL12A, PRKAR1A, CBX3, PPIA, TMED9, YWHAZ, HSBP1, SRP14, COG4, CALR, PSMD8, RPL36AL, DAP3, PLOD3, SLC4A2, TUG1, COX7A2L, TCF25, PSMB1, PSMC1, HSP90AB1, LASP1, DCTN2, PCBP2,
PSMB7, CANX, DDX49, RAC1, COX5B, TMBIM6, PSMD7, CAPZA1, RAB5B, YWHAB, SETD3, SLC25A3, CAPZB, ATP5MF, DDOST, TRAPPC3, DYNC1I2, TOP1P2, RER1, POLR2L, MBD4, HSPA8, PIEZO1, XRCC6, MRPL23,
MAP2K2, SUMO1, ATP6V0C, CTDNEP1, CALM1, AP1B1, CCT7, PPP2R1A, MORF4L2, SDHA, AP3D1, PPP1CA, NEDD8, DNAJC8, RAB1A, SKP1, NME2, PTPA, HDGF, TUBB2A, TIAL1, ATP5MJ, NACA, URM1, KDELR1,
FKBP1A, COX6B1, ATP6V1F, POLR2I, ARPC5, SAP18, CSNK2B, ATP5ME, SUMO2, BANF1, PSMB6, HADHB, CNBP, UQCRFS1, ENSA, YWHAQ, RHEB, BCAP31, EIF4G2, HNRNPUL1, AP2S1, MRPS12, SRSF9, RPL6, HSP90AA1,
GMFB, UBE2I, CLIC1, PSMB4, VCP, MYL12B, ARHGDIA, SF3B2, NDUFA1, HUWE1, DNPEP, POLR2H, SSR2, IDH3B, GPI, MAP3K11, PCMT1, PSMA4, TUBA1B, CLTA, VPS52, OTUB1, SMARCD2, MDH1, STOML2,
EIF4E2, AP2M1, COX7C, PPP1R7, COPE, PGAM1, PUF60, TPI1, ARF5, SEC61B, ATP6AP1, LYPLA2, SNRPE, CALM2, COPS6, SEPTIN2, STX4, PGD, PGK1, TBCB, IST1, ATOX1, SNX3, GNAI2, C1D,
UBC, COX4I1, CFL1, SEPHS2, BAG5, UBE2L3, STARD7, PDAP1, MRPL9, IMPDH1, TMED2, COMMD4, GPX4, FAU, ARF3, SOD1, SRP9

Link: http://www.broadinstitute.org/gsea/msigdb/cards/MORF_AP2M1
